Relations of Homo sapiens PROM2 in curated interaction databases, through Pathway Commons

PROM2 interacts with AMIGO1 (IntAct/BioGRID) [PMID 32296183]; APEX1 (BioGRID) [PMID 28986522]; CDH1 (BioGRID) [PMID 25468996]; GPR152 (IntAct/BioGRID) [PMID 32296183]; HNRNPL (BioGRID) [PMID 28611215]; HRAS (BioGRID) [PMID 30639242]; TOP3B (BioGRID) [PMID 35748872]; USP48 (BioGRID) [PMID 36607699].